adenocarcinoma; colorectal neoplasms
Homo sapiens, Harmonizome dataset GAD Gene-Disease Associations

disease cluster belonging to disease group cancer (Genetic Association Database)

Set type: disease
Association: gene-disease associations curated from genetic association studies
Measurement: genetic association by data aggregation from genome-wide association and other genetic association studies

Genes (10):
- GSTT1 (glutathione S-transferase theta 1)
- IL4 (interleukin 4)
- MTHFR (methylenetetrahydrofolate reductase)
- PTCH1 (patched 1)
- TYMS (thymidylate synthetase)
- TP53 (tumor protein p53)
- GSTM1 (glutathione S-transferase mu 1)
- NQO1 (NAD(P)H quinone dehydrogenase 1)
- MT-ND1 (mitochondrially encoded NADH dehydrogenase 1)
- TGFB1 (transforming growth factor beta 1)
